negative regulation of dendritic cell antigen processing and presentation
Canis lupus familiaris, Gene Ontology annotations

Any process that stops, prevents, or reduces the frequency, rate, or extent of dendritic cell antigen processing and presentation.

Identifier: GO:0002605
Synonyms: down regulation of dendritic cell antigen processing and presentation; down-regulation of dendritic cell antigen processing and presentation; downregulation of dendritic cell antigen processing and presentation
Parent terms: is a negative regulation of antigen processing and presentation; is a regulation of dendritic cell antigen processing and presentation
Regulates: negatively regulates dendritic cell antigen processing and presentation
Aspect: biological process
Evidence codes: IEA electronic annotation

Genes annotated directly (1):
- THBS1 (thrombospondin 1): involved in, IEA
